biotin-responsive basal ganglia disease
Danio rerio, Alliance of Genome Resources disease annotations

A basal ganglia disease that is characterized by recurrent subacute encephalopathy, has symptom confusion, has symptom seizure, has symptom ataxia, has symptom dystonia, has symptom supranuclear facial palsy, has symptom external ophthalmoplegia, and has symptom dysphagia.

Identifier: DOID:0050659
Synonyms: BBGD; BBTGD; biotin ganglia disease, biotin-thiamine responsive; biotin-thiamine-responsive basal ganglia disease; BTBGD; encephalopathy, thiamine-responsive
Parent terms: is a basal ganglia disease
Evidence codes: IEA electronic annotation

Associated genes (3):
- slc19a1 (solute carrier family 19 member 1): implicated via orthology, IEA based on folt-3 (Cel)
- slc19a3a (solute carrier family 19 member 3a): implicated via orthology, IEA based on SLC19A3 (Hsa), Slc19a3 (Mmu)
- slc19a3b (solute carrier family 19 member 3b): implicated via orthology, IEA based on SLC19A3 (Hsa), Slc19a3 (Mmu), folt-3 (Cel)
